Gene list: Adenosarcoma of the uterus
Species: Homo sapiens
Database: Enrichr library Rare Diseases AutoRIF ARCHS4 Predictions
Set type: genes associated with a disease
Resource: https://amp.pharm.mssm.edu/geneshot/

Genes (200):
ACACA, ACLY, AFF4, AHCTF1, ALMS1, AMOTL1, ANAPC1, ANKRD17, ANKRD52, ANLN, ARFGEF2, ARHGAP11A, ASCC3, ASPM, ATAD2, BAZ1B, BIRC6, BLTP2, CAD, CANX, CAPRIN1, CCDC6, CDC6, CDK12, CHD4,
CKAP5, CLTC, CNOT1, CSE1L, CTNNB1, CTNND1, DAG1, DDX42, DEPDC1, DHX15, DHX9, DIDO1, DIP2B, DLG1, DOCK1, DYNC1H1, ECT2, EIF3A, EIF3B, EIF4B, EIF4G1, EP300, EP400, ESPL1, ESRP1,
ETF1, FANCI, FOXM1, FUBP1, FUBP3, G3BP1, GATA4, GCN1, GTF2I, GTF3C1, GTF3C4, HASPIN, HCFC1, HEATR1, HECTD1, HNRNPA2B1, HNRNPA3, HNRNPL, HNRNPU, HNRNPUL1, HSPD1, HTT, HUWE1, ICE1, IGF2BP3,
ILF3, INCENP, IPO5, IPO7, IQGAP3, KDM3B, KDM5C, KHSRP, KIF11, KIF20A, KIF23, KIF4A, KIFC1, KMT2A, KPNB1, KTN1, LARP1, LARP4, LMNB1, LMNB2, LRP6, MACF1, MCM4, MDC1, MDN1,
MED13, MED13L, MED14, MTCL2, MTOR, MYBL2, NCAPD2, NCAPD3, NCAPG2, NDC1, NF1, NONO, NOTCH2, NSD1, NSD2, NUCKS1, NUFIP2, NUP153, NUP155, NUP205, NUP98, PANK3, PIP5K1A, PKP4, POGZ,
POLA1, POLE, POLQ, PPP6R3, PRC1, PRKDC, PRPF8, PRRC2A, PRRC2B, PSME4, PTAR1, PTBP1, PTPN11, PTPN14, QSER1, RAD21, RAD23B, RALGAPB, RANBP2, RBM12, RBM15, RCC2, RIF1, RNF169, RP5-862P8.2,
RYK, SERBP1, SF3B3, SFPQ, SLC38A1, SLC38A2, SLC7A1, SLK, SMARCC1, SMARCD1, SMC1A, SMC4, SMG1, SNRNP200, SP1, SPAG5, SPEN, SPINDOC, SRCAP, SRRM2, SSRP1, STRN, SUPT6H, SYNCRIP, TASOR2,
TCF20, TEAD1, TICRR, TJP1, TMPO, TNPO1, TOP2A, TOPBP1, TPR, TPX2, TRIM28, TRIO, TRIP12, TRRAP, UBR4, UBR5, UGGT1, URB1, USP24, UTP20, WNK1, WWC2, XPO1, YLPM1, ZFP91
